Set: Candidemia
Species: Homo sapiens
Database: Harmonizome dataset DisGeNET Gene-Disease Associations
Link: https://www.disgenet.org/browser/0/1/0/C0877445
Set type: disease
Association: gene-disease associations curated from genetic association studies
Measurement: genetic association by data aggregation from genome-wide association and other genetic association studies

Genes (38):
ABCB6, ACTB, ATG16L1, BTBD8, CALCA, CARD9, CD101, CD58, CD82, CEACAM4, CEACAM6, CLEC7A, CXCL13, DBF4, DOK3, FXYD4, GOLM1, HMX1, IL10, IL12B, IRGM, KPLCE, LCE4A, MYD88, NAA35,
NOS3, PER2, PHB2, PLA2G4B, SPTBN5, SUMF2, TAGAP, TIRAP, TLR1, TLR2, TLR4, UROD, VAV3
